microRNA set: negative regulation of epithelial cell proliferation (GO:0050680)
Species: Mus musculus
Database: miEAA, GO Annotations indirect mature

microRNAs (173):
mmu-let-7b-5p mmu-miR-106a-5p mmu-miR-106b-5p mmu-miR-107-3p mmu-miR-10a-5p mmu-miR-10b-5p mmu-miR-1192 mmu-miR-1195 mmu-miR-1199-5p mmu-miR-122-5p mmu-miR-124-3p mmu-miR-124-5p mmu-miR-129-1-3p mmu-miR-129-2-3p mmu-miR-129-5p mmu-miR-130b-3p mmu-miR-134-5p mmu-miR-138-5p mmu-miR-139-5p mmu-miR-141-3p mmu-miR-143-3p mmu-miR-143-5p mmu-miR-144-3p mmu-miR-145a-5p mmu-miR-146a-3p
mmu-miR-146a-5p mmu-miR-146b-5p mmu-miR-148a-3p mmu-miR-149-5p mmu-miR-152-3p mmu-miR-15a-5p mmu-miR-17-5p mmu-miR-181a-5p mmu-miR-181b-5p mmu-miR-183-5p mmu-miR-185-5p mmu-miR-1896 mmu-miR-18a-5p mmu-miR-1904 mmu-miR-190a-5p mmu-miR-1943-5p mmu-miR-1948-3p mmu-miR-195a-5p mmu-miR-199a-5p mmu-miR-19a-3p mmu-miR-19b-3p mmu-miR-1b-5p mmu-miR-200a-3p mmu-miR-200b-3p mmu-miR-200c-3p
mmu-miR-202-3p mmu-miR-202-5p mmu-miR-205-5p mmu-miR-208a-5p mmu-miR-20a-5p mmu-miR-20b-5p mmu-miR-210-3p mmu-miR-2136 mmu-miR-214-3p mmu-miR-216a-5p mmu-miR-217-5p mmu-miR-21a-5p mmu-miR-221-3p mmu-miR-222-3p mmu-miR-223-3p mmu-miR-23a-3p mmu-miR-23a-5p mmu-miR-23b-3p mmu-miR-24-3p mmu-miR-26a-5p mmu-miR-26b-5p mmu-miR-27a-3p mmu-miR-27b-3p mmu-miR-290a-5p mmu-miR-291a-3p
mmu-miR-291a-5p mmu-miR-291b-5p mmu-miR-292a-5p mmu-miR-294-5p mmu-miR-295-5p mmu-miR-297a-5p mmu-miR-29b-2-5p mmu-miR-29b-3p mmu-miR-301a-3p mmu-miR-301b-3p mmu-miR-3064-5p mmu-miR-3068-5p mmu-miR-3069-3p mmu-miR-3074-1-3p mmu-miR-3076-5p mmu-miR-3082-5p mmu-miR-3085-3p mmu-miR-3089-5p mmu-miR-3095-3p mmu-miR-30e-5p mmu-miR-31-5p mmu-miR-324-3p mmu-miR-327 mmu-miR-335-3p mmu-miR-335-5p
mmu-miR-338-3p mmu-miR-339-5p mmu-miR-340-5p mmu-miR-343 mmu-miR-344d-3p mmu-miR-344e-3p mmu-miR-3473a mmu-miR-3473c mmu-miR-34a-3p mmu-miR-34a-5p mmu-miR-34b-5p mmu-miR-34c-5p mmu-miR-365-3p mmu-miR-369-3p mmu-miR-370-3p mmu-miR-374b-5p mmu-miR-377-3p mmu-miR-378a-3p mmu-miR-380-3p mmu-miR-410-3p mmu-miR-425-5p mmu-miR-429-3p mmu-miR-450a-5p mmu-miR-451a mmu-miR-452-5p
mmu-miR-466b-5p mmu-miR-466c-5p mmu-miR-466d-5p mmu-miR-466f-3p mmu-miR-466f-5p mmu-miR-466h-5p mmu-miR-466i-5p mmu-miR-466j mmu-miR-466k mmu-miR-466l-3p mmu-miR-466l-5p mmu-miR-466m-3p mmu-miR-466m-5p mmu-miR-466n-5p mmu-miR-466o-3p mmu-miR-466o-5p mmu-miR-466q mmu-miR-486a-5p mmu-miR-490-3p mmu-miR-493-3p mmu-miR-494-3p mmu-miR-495-3p mmu-miR-499-5p mmu-miR-503-5p mmu-miR-5101
mmu-miR-511-3p mmu-miR-5135 mmu-miR-541-5p mmu-miR-544-3p mmu-miR-568 mmu-miR-574-3p mmu-miR-590-3p mmu-miR-665-3p mmu-miR-669b-5p mmu-miR-669d-5p mmu-miR-669m-5p mmu-miR-687 mmu-miR-696 mmu-miR-706 mmu-miR-709 mmu-miR-712-5p mmu-miR-758-3p mmu-miR-7a-5p mmu-miR-7b-5p mmu-miR-876-5p mmu-miR-882 mmu-miR-9-5p mmu-miR-93-5p
